# hereditary spastic paraplegia 2

Organism: Rattus norvegicus
Source: Rat Genome Database disease ontology annotations
Evidence codes: ISO sequence orthology; ISS sequence or structural similarity

A hereditary spastic paraplegia that has material basis in mutation in the PLP1 gene on chromosome Xq22.2.

Genes annotated directly (2):
- Plp1 (proteolipid protein 1): ISO from CTD; ISO from OMIM; ISO from ClinVar PMID:10319885; 1 more
- Spast (spastin): ISO from ClinVar PMID:25741868

Identifier: DOID:0110773
Synonyms: spastic paraplegia 2; spastic paraplegia type 2; SPG2; SPPX2; X-linked spastic paraplegia 2
Parent terms: is a X-linked recessive disease; is a hereditary spastic paraplegia
